Organism: Homo sapiens
Source: miEAA, GO Annotations indirect mature

microRNAs (20):
- hsa-miR-3960
- hsa-miR-4763-3p
- hsa-miR-4467
- hsa-miR-6749-5p
- hsa-miR-6721-5p
- hsa-miR-6132
- hsa-miR-6499-5p
- hsa-miR-2277-5p
- hsa-miR-8072
- hsa-miR-3622b-3p
- hsa-miR-7112-5p
- hsa-miR-4767
- hsa-miR-1306-5p
- hsa-miR-574-3p
- hsa-miR-3622a-3p
- hsa-miR-3141
- hsa-miR-3178
- hsa-miR-6765-3p
- hsa-miR-6836-5p
- hsa-miR-1207-5p

microRNA set: synaptobrevin 2-SNAP-25-syntaxin-3-complexin complex (GO:0070554)
